Organism: Danio rerio
Source: FishEnrichr library GO Biological Process 2018
Set type: genes annotated to a Gene Ontology biological process

Genes (23):
apoa1a, gpam, dgat1b, lpin1a, apoa4b, gpat2, agpat9l, gnpat, si:ch73-21k16, dgat1a, zgc:172295, apoeb, apoa1b, gpat3, pnpla3, zgc:123305, gk5, pnpla2, si:dkey-7f3, apoea, zgc:162608, apoa4a, apoba

Set: triglyceride metabolic process (GO:0006641)
